Organism: Homo sapiens
Source: DGIdb

Targets (10):
- PLA2G1B (phospholipase A2 group IB): DTC
- AKR1C3 (aldo-keto reductase family 1 member C3): inhibitor; GuideToPharmacology
- EHMT2 (euchromatic histone lysine methyltransferase 2): DTC
- CYP2C9 (cytochrome P450 family 2 subfamily C member 9): DTC
- HPGD (15-hydroxyprostaglandin dehydrogenase): DTC
- CYP1A2 (cytochrome P450 family 1 subfamily A member 2): DTC
- ATG4B (autophagy related 4B cysteine peptidase): DTC
- NFE2L2 (NFE2 like bZIP transcription factor 2): DTC
- HIF1A (hypoxia inducible factor 1 subunit alpha): DTC
- VDR (vitamin D receptor): DTC

Compound: TOLFENAMIC ACID
